Organism: Rattus norvegicus
Source: Gene Ontology annotations
Aspect: biological process
Evidence codes: ISO sequence orthology

Genes annotated directly (2):
- Aldh9a1 (aldehyde dehydrogenase 9 family, member A1): involved in, ISO
- Maoa (monoamine oxidase A): involved in, ISO

GO term: serotonin catabolic process
The chemical reactions and pathways resulting in the breakdown of serotonin (5-hydroxytryptamine), a monoamine neurotransmitter occurring in the peripheral and central nervous systems, also having hormonal properties.
Identifier: GO:0042429
Synonyms: serotonin breakdown; serotonin catabolism; serotonin degradation
Parent terms: is a phenol-containing compound catabolic process; is a serotonin metabolic process; is a indole-containing compound catabolic process; is a primary amino compound catabolic process
